TG(22:1(13Z)/20:4(8Z,11Z,14Z,17Z)/22:6(4Z,7Z,10Z,13Z,16Z,19Z))
Homo sapiens, Harmonizome dataset HMDB Metabolites of Enzymes

Link: http://www.hmdb.ca/metabolites/HMDB51848
Set type: metabolite
Association: protein-metabolite associations by manual literature curation
Measurement: association by literature curation

Genes (34):
- CETP (cholesteryl ester transfer protein)
- P4HB (prolyl 4-hydroxylase subunit beta)
- LIPF (lipase F, gastric type)
- PNLIPRP2 (pancreatic lipase related protein 2 (gene/pseudogene))
- APOA1 (apolipoprotein A1)
- CPT2 (carnitine palmitoyltransferase 2)
- CPT1A (carnitine palmitoyltransferase 1A)
- MTTP (microsomal triglyceride transfer protein)
- CPT1B (carnitine palmitoyltransferase 1B)
- MOGAT1 (monoacylglycerol O-acyltransferase 1)
- APOA5 (apolipoprotein A5)
- LPL (lipoprotein lipase)
- LIPC (lipase C, hepatic type)
- PNLIPRP1 (pancreatic lipase related protein 1)
- LIPE (lipase E, hormone sensitive type)
- PNPLA3 (patatin like domain 3, 1-acylglycerol-3-phosphate O-acyltransferase)
- APOE (apolipoprotein E)
- MGLL (monoglyceride lipase)
- CEL (carboxyl ester lipase)
- MOGAT2 (monoacylglycerol O-acyltransferase 2)
- LIPA (lipase A, lysosomal acid type)
- APOA4 (apolipoprotein A4)
- DGAT1 (diacylglycerol O-acyltransferase 1)
- CES1 (carboxylesterase 1)
- SLC27A1 (solute carrier family 27 member 1)
- APOB (apolipoprotein B)
- CD36 (CD36 molecule (CD36 blood group))
- DGAT2 (diacylglycerol O-acyltransferase 2)
- APOC3 (apolipoprotein C3)
- PNPLA4 (patatin like domain 4, phospholipase and triacylglycerol lipase)
- PLB1 (phospholipase B1)
- MOGAT3 (monoacylglycerol O-acyltransferase 3)
- LIPG (lipase G, endothelial type)
- PNLIP (pancreatic lipase)
